Organism: Homo sapiens
Source: Harmonizome dataset DISEASES Text-mining Gene-Disease Association Evidence Scores
Set type: disease
Association: gene-disease associations from automated text-mining of biomedical literature
Measurement: association by text-mining

Genes (24):
- GDF6 (growth differentiation factor 6)
- MEOX1 (mesenchyme homeobox 1)
- PAX1 (paired box 1)
- RPS26P6 (ribosomal protein S26 pseudogene 6)
- GDF3 (growth differentiation factor 3)
- ADCK2 (aarF domain containing kinase 2)
- TBX6 (T-box transcription factor 6)
- GDF1 (growth differentiation factor 1)
- RPS26 (ribosomal protein S26)
- CHN1 (chimerin 1)
- RNF34 (ring finger protein 34)
- HOXA1 (homeobox A1)
- GALNS (galactosamine (N-acetyl)-6-sulfatase)
- SALL4 (spalt like transcription factor 4)
- UBE2S (ubiquitin conjugating enzyme E2 S)
- UBE2K (ubiquitin conjugating enzyme E2 K)
- MC1R (melanocortin 1 receptor)
- HLA-DRB4 (major histocompatibility complex, class II, DR beta 4)
- HLA-DRB5 (major histocompatibility complex, class II, DR beta 5)
- BMP2 (bone morphogenetic protein 2)
- CBS (cystathionine beta-synthase)
- FLAD1 (flavin adenine dinucleotide synthetase 1)
- COMT (catechol-O-methyltransferase)
- PPARA (peroxisome proliferator activated receptor alpha)

Gene set: klippel-feil syndrome
A physical disorder that has_material_basis_in abnormal segmentation of the vertebra during fetal development which results_in fusion located_in cervical vertebra. (Human Disease Ontology, DOID_10426)
